# oxygen sensor activity

Organism: Candida dubliniensis CD36
Source: Gene Ontology annotations
Aspect: molecular function
Evidence codes: IEA electronic annotation

Binding to and responding, e.g. by conformational change, to changes in the cellular level of oxygen (O2).

Genes annotated directly (2):
- OFD1 (oxidative DNA demethylase): enables, IEA
- TDH3 (glyceraldehyde-3-phosphate dehydrogenase (phosphorylating)): enables, IEA

Identifier: GO:0019826
Parent terms: is a molecular sensor activity
